# Class b gpcrs, subfamily b2 (GPCR-B2)

Organism: Drosophila melanogaster
Source: FlyBase gene groups

Members (5):
- stan (starry night)
- Ktch (Ketchup)
- Remo (Remoulade)
- Cirl (Calcium-independent receptor for alpha-latrotoxin)
- Mayo (mayo)

Identifier: FBgg0000049
Parent terms: subgroup of Class b gpcrs (GPCR-B)
